congenital disorder of deglycosylation 1
Homo sapiens, Rat Genome Database disease ontology annotations

A carbohydrate metabolic disorder that is characterized by global developmental delay, hypotonia, abnormal involuntary movements, and alacrima or poor tear production and that has material basis in homozygous or compound heterozygous mutation in the NGLY1 gene on chromosome 3p24.

Identifier: DOID:0060728
Synonyms: CDDG; CDDG1; deficiency of N-glycanase 1; NGLY1-CDDG; NGLY1-deficiency; NGLY1-related condition
Parent terms: is a autosomal recessive disease; is a congenital disorder of deglycosylation
Evidence codes: IAGP association of genotype and phenotype; ISO sequence orthology

Genes annotated directly (1):
- NGLY1 (N-glycanase 1): IAGP from ClinVar; IAGP from OMIM; IAGP from ClinVar PMID:16199547; 7 more
